Organism: Sus scrofa
Source: Gene Ontology annotations
Aspect: molecular function
Evidence codes: IEA electronic annotation; ISS sequence or structural similarity

Genes annotated directly (2):
- AKR1B1 (aldo-keto reductase family 1 member B): enables, IEA; ISS
- AKR1A1 (aldo-keto reductase family 1 member A1): enables, IEA; ISS

GO term: allyl-alcohol dehydrogenase activity
Catalysis of the reaction: allyl alcohol + NADP+ = acrolein + H+ + NADPH.
Identifier: GO:0047655
Parent terms: is a oxidoreductase activity, acting on the CH-OH group of donors, NAD or NADP as acceptor
